Mesoderm cell, Calvaria
Homo sapiens, CellMarker 2.0

Cell Ontology: CL:0000222
Papers: Dissecting human embryonic skeletal stem cell ontogeny by single-cell transcriptomic and functional analyses. Cell research 2021 (PMID 33473154)
Tissue: Calvaria
Condition: normal

Marker genes (1):
- TWIST2 (twist family bHLH transcription factor 2): experiment (PMID 33473154)
